GO term: osmosensory signaling via phosphorelay pathway
Species: Aspergillus nidulans FGSC A4
Database: Gene Ontology annotations
Description: The series of molecular signals generated in response to osmotic change, as mediated through a phosphorelay system. In S.cerevisiae, the osmosensor is the histidine kinase Sln1.
Identifier: GO:0007234
Synonyms: osmolarity sensing via two-component system; osmolarity signaling pathway via two-component system; osmolarity signalling pathway via two-component system; osmosensory signalling pathway via two-component system; signal transduction during osmotic stress via two-component system
Parent terms: is a phosphorelay signal transduction system; is a osmosensory signaling pathway
Aspect: biological process
Evidence codes: IBA biological aspect of ancestor; IEA electronic annotation; IGI genetic interaction; ISA sequence alignment; ISS sequence or structural similarity

Genes annotated directly (4):
- sskA (protein sskA): involved in, IGI with SGD:S000003996 PMID:15882418; IBA | acts upstream of or within, ISA PMID:17630329
- srrA: acts upstream of or within, ISA PMID:17630329
- ypdA (protein ypdA): involved in, IGI with SGD:S000002394 PMID:15882418
- tcsB (putative sensor histidine kinase/response regulator TcsB/Sln1): involved in, IGI with SGD:S000001409 PMID:12406718; IBA; IEA; ISS PMID:12406718
